Set: SMURF2
Organism: Homo sapiens
Source: Harmonizome dataset Hub Proteins Protein-Protein Interactions
Set type: hub protein
Association: protein-hub protein associations from aggregated protein-protein interaction data
Measurement: association by data aggregation
SMAD specific E3 ubiquitin protein ligase 2.  (NCBI Entrez Gene Database, 64750)
Link: http://www.ncbi.nlm.nih.gov/gene/64750

Genes (120):
- ARHGAP5 (Rho GTPase activating protein 5)
- UBE2L3 (ubiquitin conjugating enzyme E2 L3)
- DVL2 (dishevelled segment polarity protein 2)
- ECHS1 (enoyl-CoA hydratase, short chain 1)
- MRPL2 (mitochondrial ribosomal protein L2)
- CANX (calnexin)
- ING2 (inhibitor of growth family member 2)
- SRSF4 (serine and arginine rich splicing factor 4)
- EIF3E (eukaryotic translation initiation factor 3 subunit E)
- GNG2 (G protein subunit gamma 2)
- DGCR2 (DiGeorge syndrome critical region gene 2)
- UBC (ubiquitin C)
- ACOX3 (acyl-CoA oxidase 3, pristanoyl)
- IRF8 (interferon regulatory factor 8)
- TTN (titin)
- RAC1 (Rac family small GTPase 1)
- RHOD (ras homolog family member D)
- GFM1 (G elongation factor mitochondrial 1)
- TNNI3 (troponin I3, cardiac type)
- PTEN (phosphatase and tensin homolog)
- UBB (ubiquitin B)
- STAT1 (signal transducer and activator of transcription 1)
- RAB17 (RAB17, member RAS oncogene family)
- ANAPC5 (anaphase promoting complex subunit 5)
- TRAF4 (TNF receptor associated factor 4)
- SQSTM1 (sequestosome 1)
- SMAD5 (SMAD family member 5)
- RNF11 (ring finger protein 11)
- NEB (nebulin)
- TP53BP1 (tumor protein p53 binding protein 1)
- CCAR1 (cell division cycle and apoptosis regulator 1)
- GMEB1 (glucocorticoid modulatory element binding protein 1)
- NOMO1 (NODAL modulator 1)
- SKIL (SKI like proto-oncogene)
- ACBD3 (acyl-CoA binding domain containing 3)
- TNNT1 (troponin T1, slow skeletal type)
- RAN (RAN, member RAS oncogene family)
- MRPL41 (mitochondrial ribosomal protein L41)
- PPID (peptidylprolyl isomerase D)
- RPS27A (ribosomal protein S27a)
- SPART (spartin)
- SF3A2 (splicing factor 3a subunit 2)
- NRAS (NRAS proto-oncogene, GTPase)
- DES (desmin)
- TGFBR2 (transforming growth factor beta receptor 2)
- SMAD6 (SMAD family member 6)
- EPHA1 (EPH receptor A1)
- SMAD2 (SMAD family member 2)
- TGFBR1 (transforming growth factor beta receptor 1)
- ATP5F1B (ATP synthase F1 subunit beta)
- RHOA (ras homolog family member A)
- SMAP1 (small ArfGAP 1)
- DAZAP2 (DAZ associated protein 2)
- SMAD1 (SMAD family member 1)
- UBE2G1 (ubiquitin conjugating enzyme E2 G1)
- MYBPC3 (myosin binding protein C3)
- SOCS6 (suppressor of cytokine signaling 6)
- TFPI2 (tissue factor pathway inhibitor 2)
- PARD6A (par-6 family cell polarity regulator alpha)
- IRF3 (interferon regulatory factor 3)
- FKBP4 (FKBP prolyl isomerase 4)
- ABRAXAS2 (abraxas 2, BRISC complex subunit)
- DCAF6 (DDB1 and CUL4 associated factor 6)
- LAPTM5 (lysosomal protein transmembrane 5)
- RRAS2 (RAS related 2)
- EEF1G (eukaryotic translation elongation factor 1 gamma)
- RAB25 (RAB25, member RAS oncogene family)
- MYOZ1 (myozenin 1)
- NEBL (nebulette)
- NKIRAS1 (NFKB inhibitor interacting Ras like 1)
- ASH2L (ASH2 like, histone lysine methyltransferase complex subunit)
- ARHGEF1 (Rho guanine nucleotide exchange factor 1)
- ZBTB44 (zinc finger and BTB domain containing 44)
- CUEDC1 (CUE domain containing 1)
- RNF14 (ring finger protein 14)
- PPM1B (protein phosphatase, Mg2+/Mn2+ dependent 1B)
- NEDD4 (NEDD4 E3 ubiquitin protein ligase)
- TNNI2 (troponin I2, fast skeletal type)
- PRICKLE1 (prickle planar cell polarity protein 1)
- SMURF1 (SMAD specific E3 ubiquitin protein ligase 1)
- TSSK4 (testis specific serine kinase 4)
- DVL1 (dishevelled segment polarity protein 1)
- ACTA1 (actin alpha 1, skeletal muscle)
- RAB13 (RAB13, member RAS oncogene family)
- TXNIP (thioredoxin interacting protein)
- DVL3 (dishevelled segment polarity protein 3)
- RASL12 (RAS like family 12)
- LMCD1 (LIM and cysteine rich domains 1)
- RUNX3 (RUNX family transcription factor 3)
- FLNB (filamin B)
- UXT (ubiquitously expressed prefoldin like chaperone)
- SMAD3 (SMAD family member 3)
- MRPL19 (mitochondrial ribosomal protein L19)
- NKD2 (NKD inhibitor of Wnt signaling pathway 2)
- TCAP (titin-cap)
- FLNC (filamin C)
- GAR1 (GAR1 ribonucleoprotein)
- RASD2 (RASD family member 2)
- SMAD7 (SMAD family member 7)
- RAB22A (RAB22A, member RAS oncogene family)
- STAMBP (STAM binding protein)
- TRAF2 (TNF receptor associated factor 2)
- SMURF2 (SMAD specific E3 ubiquitin protein ligase 2)
- TMEM139 (transmembrane protein 139)
- PRICKLE2 (prickle planar cell polarity protein 2)
- RNF2 (ring finger protein 2)
- NDUFA1 (NADH:ubiquinone oxidoreductase subunit A1)
- DAB2 (DAB adaptor protein 2)
- TNFRSF1B (TNF receptor superfamily member 1B)
- RAP1B (RAP1B, member of RAS oncogene family)
- AIMP1 (aminoacyl tRNA synthetase complex interacting multifunctional protein 1)
- ANKRD6 (ankyrin repeat domain 6)
- ELAVL1 (ELAV like RNA binding protein 1)
- SNRNP70 (small nuclear ribonucleoprotein U1 subunit 70)
- HDGFL3 (HDGF like 3)
- RAB14 (RAB14, member RAS oncogene family)
- FHL2 (four and a half LIM domains 2)
- NEK6 (NIMA related kinase 6)
- RNF111 (ring finger protein 111)
- TNPO3 (transportin 3)
